increased protein-protein interaction during cellular response to oxidative stress
Schizosaccharomyces pombe, PomBase single-locus phenotype annotations

A molecular function phenotype in which the binding of one protein to another occurs to a lower extent than normal when the cell is subject to oxidative stress. The relevant proteins may include the one encoded by the mutated gene, or may both be encoded by different genes.

Identifier: FYPO:0007621
Synonyms: increased protein binding during cellular response to oxidative stress; increased protein-protein interaction during oxidative stress response
Parent terms: is a increased protein-protein interaction

Genes whose perturbation gives this phenotype (1):
- pin1 (peptidyl-prolyl cis-trans isomerase Pin1): pin1delta (deletion, cell growth assay) PMID:33410907
